Organism: Homo sapiens
Source: ChEA3 tissue library, other lower GI
Content: genes co-expressed with the factor in samples of this tissue

Co-expressed genes (300):
ZBTB25 ZNF844 USP8 ZNF302 EXPH5 RNPC3 TUBD1 ZNF430 GABPB2 MLANA SLTM LIN52 SCRG1 ANKRD12 MTDH ETFBKMT ZNF26 CD200 NEMF ZNF713 MPV17L RSKR ZNF383 ARID4B RBM39
DNAJC24 PRRG4 HSPA4L GOSR1 ZNF791 AC073065.3 PGBD4 MTA3 BBS5 WHAMM MCF2L2 YIPF4 BDP1 SHTN1 EXOSC6 GPAA1P2 ZNF431 STAU2 FAM227A FBXL20 KRCC1 DDX52 SH2D3A TAF1D FAM221A
TMEM156 SMARCC1 ZNF665 LARP1B PNPT1 ZNF461 ANKRD18B SGO2 C6orf141 POLN TBCCD1 AC004019.10 ZBTB8A CACNG8 KIF6 ANKRD55 C3orf62 RP11-1223D19.1 RP4-701O16.5 ZNF419 PRRG3 PROSER2 LRRFIP1 COX18 MTO1
ADAMTS6 RIPPLY3 CCDC158 ANKRD45 HEPACAM PAAF1 SENP7 TADA2A PCBD2 IRX3 MTREX GPR155 CLIP1 ZNF7 SLC35E3 NPFFR1 RSPH3 OTUD7B RP11-566K19.12 RPS6KA5 ZBTB8B AFG2A RAD54L2 FBXO48 ZNF506
PPM1K TMEM192 CTR9 PLCB4 EPPIN ZCCHC2 DOCK8-AS1 TAS2R4 ZNF101 RSBN1L TSPAN10 RASEF ANKRD20A1 HEBP2 PPP1R9A HCAR1 KIF3A MINDY2 DZANK1 ZNF273 HELB C5AR2 ADGRF1 RP11-111M22.2 PCDH17
UPF2 SFXN2 DNAL1 GBP1P1 ZNF583 TTPAL MEMO1 UTP15 ZNF283 TRIM27 KIAA1958 GIGYF2 SCAI CENATAC MECOM C2CD4B ZNF382 ZNF681 ZBTB43 AK9 FRMD4B ATXN3 NEK5 LRRC69 ODF2L
SAG ZNF527 ZNF556 HRK ZNF486 PRRC2C SIM2 MCPH1 ZNF793 ESCO1 ALG11 VASH2 KCNMB3 NUBPL CACNA1A ARHGEF28 ZNF546 ZNF891 PLIN5 CICP27 ZNF320 TRAPPC2 POLR1G NOM1 SLC25A33
ZNF221 YTHDC1 RNF115 ZNF483 CTBP2 KLC3 KIR3DX1 MDM4 RASGRP3 HOOK3 C6orf163 MAP7 BCL7A RHD METTL21A MPHOSPH8 EXOC1 PRP4K SHOX ZMAT1 ZNF566 ARHGEF38 RHEX EFCAB11 GCNT2
SEC22A KCNG4 PIGX STPG1 GFOD2 ST20 ZNF347 RFC1 TSGA10 BBOF1 PHACTR4 RP11-307A17.2 CRPPA SRP19 ANKRD30B USHBP1 TMEM161B PHYHIPL ZNF268 HINFP AAK1 MYLK3 GVQW1 RPP14 SANBR
DUSP28 ZNF432 ZNF329 TRIM72 KLK11 CHAF1B NCALD ZNF471 CECR2 AHI1 AGO3 CABP4 CFAP251 C8orf34 MIGA1 CASP8 DCDC2 CYP27C1 ZNF674 FAM177A1 NETO2 FOXA2 ZNF8 RPL17P22 CADM1
DDX46 IFT54 AC069542.1 NUDT15 ZMYND8 E2F3P2 KCNJ15 LIMS3 ANKRD18A ZNF396 CFAP221 PURA ZNF675 ZNF619 GPR12 CCDC122 ZNF439 KRT7 SEC62 SPICE1 MAGI1 ZNF835 PTPN2 NANOG ZNF264
GTPBP10 CCDC90B CA5A KCNJ6 CMTM7 FAM133B CFAP97D1 VPS41 RP11-331G2.6 ARHGAP8 RP11-791G16.2 CEP104 RP11-44D5.1 ZFP82 GIMAP2 SLAMF6 CA5B FAM110D CCT6A3P AICDA MANSC1 GPATCH2 IFT88 TLCD5 ZC3H12D

Transcription factor: ZNF234 (zinc finger protein 234)
